# Ulnar metaphyseal irregularity

Organism: Homo sapiens
Source: Human Phenotype Ontology gene annotations

Irregularity of the normally smooth surface of the metaphysis of the ulna.

Genes with this phenotype in their diseases (2):
- COL10A1 (collagen type X alpha 1 chain): Metaphyseal chondrodysplasia, Schmid type (ORPHA:174, occasional)
- COMP (cartilage oligomeric matrix protein): pseudoachondroplasia (OMIM:177170)

Identifier: HP:0004042
Synonyms: Irregular ulnar metaphysis
Parent terms: is a Upper-limb metaphyseal irregularity; is a Abnormal ulnar metaphysis morphology
